microRNA set: Stat3
Species: Mus musculus
Database: miEAA, miRTarBase mature

microRNAs (12):
mmu-let-7b-5p, mmu-miR-106a-5p, mmu-miR-106b-5p, mmu-miR-124-3p, mmu-miR-125a-5p, mmu-miR-125b-5p, mmu-miR-17-5p, mmu-miR-181a-5p, mmu-miR-20a-5p, mmu-miR-223-3p, mmu-miR-376b-3p, mmu-miR-93-5p
